Organism: Homo sapiens
Source: Enrichr library Virus-Host PPI P-HIPSTer 2020
Set type: human proteins that interact, or are predicted to interact, with a virus or viral protein
Resource: http://phipster.org/

Genes (31):
EZR YWHAZ FN1 STAT3 SERPINA5 ARRB2 YWHAE YWHAG PLAU SERPIND1 RAD23B SERPINF1 NPM1 SERPINA12 SRC APP PRSS3P2 SERPINE3 YWHAQ EP300 SERPINE1 YWHAB SFN KLK7 STAT1
SERPINI1 ATM F10 SERPINE2 GRB2 YWHAH

Gene list: Monkeypox virus Zaire-96-I-16 serine protease inhibitor-like protein (gene: C2L)
